Organism: Mus musculus
Source: Enrichr library MGI Mammalian Phenotype Level 4 2024
Set type: genes associated with a phenotype
Resource: http://www.informatics.jax.org/

Genes (45):
- Ascc2 (activating signal cointegrator 1 complex subunit 2)
- Camsap3 (calmodulin regulated spectrin-associated protein family, member 3)
- Ccnd2 (cyclin D2)
- Cdh23 (cadherin related 23 (otocadherin))
- Chd7 (chromodomain helicase DNA binding protein 7)
- Chrng (cholinergic receptor, nicotinic, gamma polypeptide)
- Cib3 (calcium and integrin binding family member 3)
- Crim1 (cysteine rich transmembrane BMP regulator 1)
- Cyba (cytochrome b-245, alpha polypeptide)
- Dcbld2 (discoidin, CUB and LCCL domain containing 2)
- Dnaaf4 (dynein axonemal assembly factor 4)
- Dscam (DS cell adhesion molecule)
- Elmod1 (ELMO/CED-12 domain containing 1)
- Fbxo45 (F-box protein 45)
- Fdxacb1 (ferredoxin-fold anticodon binding domain containing 1)
- Frrs1l (ferric-chelate reductase 1 like)
- Gabra2 (gamma-aminobutyric acid type A receptor subunit alpha 2)
- Havcr1 (hepatitis A virus cellular receptor 1)
- Herc3 (hect domain and RLD 3)
- Kcne1 (potassium voltage-gated channel, Isk-related subfamily, member 1)
- Kctd1 (potassium channel tetramerisation domain containing 1)
- Lepr (leptin receptor)
- Lmod2 (leiomodin 2 (cardiac))
- Memo1 (mediator of cell motility 1)
- Mier1 (MEIR1 treanscription regulator)
- Mta3 (metastasis associated 3)
- Myo7a (myosin VIIA)
- Mysm1 (myb-like, SWIRM and MPN domains 1)
- Ndufs4 (NADH:ubiquinone oxidoreductase core subunit S4)
- Npr2 (natriuretic peptide receptor 2)
- Nptn (neuroplastin)
- Nrxn2 (neurexin II)
- Nsd3 (nuclear receptor binding SET domain protein 3)
- Ogfod3 (2-oxoglutarate and iron-dependent oxygenase domain containing 3)
- Pex2 (peroxisomal biogenesis factor 2)
- Phyh (phytanoyl-CoA hydroxylase)
- Pycr2 (pyrroline-5-carboxylate reductase family, member 2)
- Slc12a5 (solute carrier family 12, member 5)
- Smurf1 (SMAD specific E3 ubiquitin protein ligase 1)
- Sox14 (SRY (sex determining region Y)-box 14)
- Spns2 (SPNS lysolipid transporter 2, sphingosine-1-phosphate)
- Strbp (spermatid perinuclear RNA binding protein)
- Tfeb (transcription factor EB)
- Tor1a (torsin family 1, member A (torsin A))
- Ush1c (USH1 protein network component harmonin)

Set: Trunk Curl MP:0001512
